Phenotype: drug resistant
Species: Caenorhabditis elegans
Database: WormBase phenotype annotations
Description: Animals fail to respond to the concentration of a drug that elicits a response in control animals. Alternatively, animals require increased concentration or longer exposure to this compound to elicit the response compared to control animals. Animals are not affected by exposure to the drug.
Identifier: WBPhenotype:0000011
Parent terms: is a drug response variant
Child terms with annotated genes: anesthetic resistant (21); serotonin resistant (72); alpha amanitin resistant (2); caffeine resistant (24); inhibitors of na k atpase resistant (2); imipramine resistant (67); serotonin reuptake inhibitor resistant (1); colchicine resistant (5); muscimol resistant (2); acetylcholinesterase inhibitor resistant (254); Bacillus thuringiensis toxin resistant (11); cholinergic agonist resistant (84); biogenic amine receptor antagonist resistant (14); anticonvulsant resistant (2); Fluorouracil resistant (6); phorbol ester resistant (1); ivermectin resistant (34); pore forming toxin resistant (8); dopamine resistant (8)
Further genes annotated only to more specific terms: 469

Genes whose perturbation gives this phenotype (35):
- ben-1 (Tubulin beta chain): (allele) WBPaper00039901
- cyp-35A1 (CYtochrome P450 family): (RNAi) WBPaper00025207
- cyp-35A3 (CYtochrome P450 family): (RNAi) WBPaper00025207
- cyp-35A5 (CYtochrome P450 family): (RNAi) WBPaper00025207
- cyp-35C1 (CYtochrome P450 family): (RNAi) WBPaper00025207
- daf-2 (Insulin-like receptor subunit beta;Protein kinase domain-containing protein;receptor protein-tyrosine kinase): (allele) WBPaper00041295
- eat-4 (Major facilitator superfamily (MFS) profile domain-containing protein;putative vesicular glutamate transporter eat-4): (allele) WBPaper00036766
- eef-1B.1 (putative elongation factor 1-beta/1-delta 1): (allele) WBPaper00035502
- egl-19 (Voltage-dependent L-type calcium channel subunit alpha): (allele) WBPaper00031871
- egl-8 (1-phosphatidylinositol 4,5-bisphosphate phosphodiesterase;1-phosphatidylinositol 4,5-bisphosphate phosphodiesterase beta egl-8;Phosphoinositide phospholipase C): (allele) WBPaper00040857
- egl-9 (Hypoxia-inducible factor prolyl hydroxylase): (allele) WBPaper00004902
- F27C1.2 (Copper transport protein): (RNAi) WBPaper00054080
- F54H12.5 (uncharacterized protein): (allele) WBPaper00035502
- flr-5: (allele) WB:WBVar00274937
- glr-1 (Glutamate receptor 1): (allele) WBPaper00036766
- gpla-1 (Bursicon): (allele) WB:WBVar00274927
- M01A10.7 (ncRNA): (allele) WBPaper00036766
- mev-1 (Succinate dehydrogenase cytochrome b560 subunit, mitochondrial): (allele) WBPaper00047026
- oga-1 (protein O-GlcNAcase): (allele) WBPaper00035502
- ogt-1 (UDP-N-acetylglucosamine--peptide N-acetylglucosaminyltransferase;protein O-GlcNAc transferase): (allele) WBPaper00035502
- phb-2 (Mitochondrial prohibitin complex protein 2): (RNAi) WBPaper00035659
- sdhb-1 (Succinate dehydrogenase): (allele) WBPaper00047026
- sdhd-1 (Putative succinate dehydrogenase): (allele) WBPaper00047026
- ser-1 (G-protein coupled receptors family 1 profile domain-containing protein): (allele) WBPaper00036766
- ser-7 (G-protein coupled receptors family 1 profile domain-containing protein): (allele) WBPaper00036766
- skn-1 (BZIP domain-containing protein;Protein skinhead-1): (allele) WBPaper00054583
- slo-1 (BK channel;Calcium-activated potassium channel slo-1): (allele) WBPaper00038239
- spg-7 (AFG3-like protein spg-7): (RNAi) WBPaper00035659
- sup-40: (allele) WB:WBVar00088482
- tom-1 (Lethal giant larvae homologue 2 domain-containing protein;V-SNARE coiled-coil homology domain-containing protein): (allele) WBPaper00036766
- unc-43 (Calcium/calmodulin-dependent protein kinase II association-domain domain-containing protein;Calcium/calmodulin-dependent protein kinase type II): (allele) WBPaper00036766
- unc-60 (Actin-depolymerizing factor 2): (allele) WBPaper00035502
- Y47G6A.14 (RING-type domain-containing protein): (RNAi) WBPaper00035659
- Y47G6A.15 (DUF148 domain-containing protein): (RNAi) WBPaper00035659
- Y47G6A.36 (ncRNA): (RNAi) WBPaper00035659
